PD242225
Homo sapiens, Probes & Drugs

Targets (5):
- ALOX12 (arachidonate 12-lipoxygenase, 12S type): biochemical pActivity 6.0
- CAWG_05553: cellular pActivity 5.61
- HSP90AA1 (heat shock protein 90 alpha family class A member 1): biochemical pActivity 5.44
- KDM4E (lysine demethylase 4E): biochemical pActivity 4.9
- PF3D7_1443900: biochemical pActivity 5.43
